Organism: Homo sapiens
Source: miEAA, miRTarBase mature

microRNAs (87):
- hsa-miR-1270
- hsa-miR-7110-3p
- hsa-miR-362-3p
- hsa-miR-4524a-3p
- hsa-miR-329-3p
- hsa-miR-3927-3p
- hsa-miR-129-5p
- hsa-miR-671-3p
- hsa-miR-4639-3p
- hsa-miR-8485
- hsa-miR-5691
- hsa-miR-7113-3p
- hsa-miR-3689a-3p
- hsa-miR-431-5p
- hsa-miR-6805-3p
- hsa-miR-4510
- hsa-miR-4531
- hsa-miR-4292
- hsa-miR-586
- hsa-miR-1273h-5p
- hsa-let-7g-5p
- hsa-let-7c-5p
- hsa-miR-6799-5p
- hsa-miR-579-3p
- hsa-miR-6825-5p
- hsa-miR-6129
- hsa-miR-30b-3p
- hsa-miR-6794-3p
- hsa-miR-6779-5p
- hsa-miR-1249-5p
- hsa-miR-6827-5p
- hsa-miR-4789-5p
- hsa-miR-6127
- hsa-miR-6797-5p
- hsa-miR-6845-3p
- hsa-miR-3941
- hsa-miR-4308
- hsa-miR-1976
- hsa-miR-6791-5p
- hsa-miR-6133
- hsa-miR-1250-3p
- hsa-miR-4728-5p
- hsa-miR-5696
- hsa-miR-6873-3p
- hsa-miR-29b-3p
- hsa-miR-6883-5p
- hsa-let-7a-5p
- hsa-let-7d-5p
- hsa-miR-3689b-3p
- hsa-miR-200a-5p
- hsa-miR-6809-3p
- hsa-miR-664a-3p
- hsa-miR-6782-5p
- hsa-miR-6831-5p
- hsa-miR-620
- hsa-miR-6870-3p
- hsa-miR-3689c
- hsa-miR-542-3p
- hsa-miR-4458
- hsa-miR-6833-3p
- hsa-miR-486-5p
- hsa-let-7f-5p
- hsa-miR-153-5p
- hsa-miR-7106-5p
- hsa-miR-29a-3p
- hsa-let-7i-5p
- hsa-miR-5007-5p
- hsa-miR-6780a-5p
- hsa-miR-6070
- hsa-miR-4768-5p
- hsa-miR-149-3p
- hsa-miR-6817-3p
- hsa-let-7b-5p
- hsa-miR-1284
- hsa-miR-139-3p
- hsa-miR-7850-5p
- hsa-miR-98-5p
- hsa-miR-6785-5p
- hsa-miR-6130
- hsa-miR-29c-3p
- hsa-let-7e-5p
- hsa-miR-664b-3p
- hsa-miR-603
- hsa-miR-3680-5p
- hsa-miR-4650-3p
- hsa-miR-200b-5p
- hsa-miR-4500

microRNA set: YAE1D1
